# abnormal decidualization

Organism: Mus musculus (genes given as human orthologs)
Source: Harmonizome dataset MPO Gene-Phenotype Associations
Set type: phenotype
Association: gene-phenotype associations from phenotyping studies of knockout mice
Measurement: association by various assays depending on phenotype

atypical cellular and vascular changes occurring in the endometrium of the pregnant uterus just after the onset of blastocyst implantation; this process involves the proliferation and differentiation of the fibroblast-like endometrial stromal cells into large, polyploid decidual cells that eventually form the maternal component of the placenta; expected changes include the eosinophilic proliferation around arterioles after ovulation or progesterone action on endometrium which increases glandular epithelial secretion, stimulates glycogen accumulation in stromal cell cytoplasm, and promotes stromal vascularity (spiral arterioles) and edema (Mammalian Phenotype Ontology, MP_0003845)

Genes (12):
- DLGAP5 (DLG associated protein 5)
- FGFR2 (fibroblast growth factor receptor 2)
- FKBP4 (FKBP prolyl isomerase 4)
- HMX3 (H6 family homeobox 3)
- IL11RA (interleukin 11 receptor subunit alpha)
- IL15 (interleukin 15)
- NCOA1 (nuclear receptor coactivator 1)
- PGR (progesterone receptor)
- PRLR (prolactin receptor)
- PTGS2 (prostaglandin-endoperoxide synthase 2)
- SRC (SRC proto-oncogene, non-receptor tyrosine kinase)
- WNT6 (Wnt family member 6)

Link: http://www.informatics.jax.org/searches/Phat.cgi?id=MP:0003845
